# Guanidine

Organism: Homo sapiens
Source: Harmonizome dataset HMDB Metabolites of Enzymes
Set type: metabolite
Association: protein-metabolite associations by manual literature curation
Measurement: association by literature curation

An aminocarboxamidine, the parent compound of the guanidines. (Chemical Entities of Biological Interest Ontology, CHEBI_42820)

Genes (10):
- AGMAT (agmatinase (putative))
- ALDH2 (aldehyde dehydrogenase 2 family member)
- DLG4 (discs large MAGUK scaffold protein 4)
- GAMT (guanidinoacetate N-methyltransferase)
- RNASE1 (ribonuclease A family member 1, pancreatic)
- SLC22A1 (solute carrier family 22 member 1)
- SLC22A2 (solute carrier family 22 member 2)
- SLC22A3 (solute carrier family 22 member 3)
- SLC22A4 (solute carrier family 22 member 4)
- SLC22A5 (solute carrier family 22 member 5)

Link: http://www.hmdb.ca/metabolites/HMDB01842
